GO term: negative regulation of neuroblast proliferation
Species: Rattus norvegicus
Database: Gene Ontology annotations
Description: Any process that stops, prevents, or reduces the frequency, rate or extent of the proliferation of neuroblasts.
Identifier: GO:0007406
Synonyms: down regulation of neuroblast proliferation; down-regulation of neuroblast proliferation; downregulation of neuroblast proliferation; suppression of neuroblast proliferation
Parent terms: is a negative regulation of neurogenesis; is a regulation of neuroblast proliferation; is a negative regulation of neural precursor cell proliferation
Regulates: negatively regulates neuroblast proliferation
Aspect: biological process
Evidence codes: IDA direct assay; ISO sequence orthology; ISS sequence or structural similarity

Genes annotated directly (4):
- Mir137 (microRNA 137): involved in, ISO
- Nf1 (neurofibromin 1): acts upstream of or within, ISO | involved in, ISS
- Ptn (pleiotrophin): involved in, ISS; ISO
- Tgfb1 (transforming growth factor, beta 1): involved in, IDA PMID:16177030

Genes annotated directly: acts upstream of or within, ISO (6):
- Kctd11 (potassium channel tetramerization domain containing 11)
- Tp53 (tumor protein p53)
- Cd24 (CD24 molecule)
- Vax1 (ventral anterior homeobox 1)
- Ctnna1 (catenin alpha 1)
- Bdnf (brain-derived neurotrophic factor)
